Organism: Homo sapiens
Source: Alliance of Genome Resources disease annotations
Evidence codes: IAGP association of genotype and phenotype

Associated genes (2):
- CXCL8 (C-X-C motif chemokine ligand 8): implicated, IAGP PMID:17709521
- COMT (catechol-O-methyltransferase): implicated, IAGP PMID:20184498

Disease: eumycotic mycetoma
A dermatomycosis that effects skin and subcutaneous tissue located in foot, located in trunk, located in buttocks, located in eyelids, located in lacrimal glands, located in paranasal sinuses, located in mandible, located in scalp, located in neck, located in perineum, or located in testes and has symptom sinus discharge and results in formation of nodules.
Identifier: DOID:13078
Synonyms: actinomycetoma; actinomycetomas; eumycetoma; Eumycetomas; Madura Foot; maduromycosis
Parent terms: is a subcutaneous mycosis; is a dermatomycosis; is a nocardiosis; is a Bacterial Skin Diseases
